# positive regulation of antimicrobial peptide production

Organism: Bos taurus
Source: Gene Ontology annotations
Aspect: biological process
Evidence codes: IEA electronic annotation

Any process that activates or increases the frequency, rate, or extent of antimicrobial peptide production.

Genes annotated directly (1):
- IL17A (interleukin 17A): involved in, IEA

Further genes annotated to more specific terms (1):
PGC

Identifier: GO:0002225
Synonyms: antimicrobial peptide induction; up regulation of antimicrobial peptide production; up-regulation of antimicrobial peptide production; upregulation of antimicrobial peptide production
Parent terms: is a positive regulation of production of molecular mediator of immune response; is a positive regulation of antimicrobial humoral response; is a regulation of antimicrobial peptide production
Regulates: positively regulates antimicrobial peptide production
Child terms with annotated genes: positive regulation of antibacterial peptide production (1)
